SRMS
Homo sapiens, Harmonizome dataset Pathway Commons Protein-Protein Interactions

src-related kinase lacking C-terminal regulatory tyrosine and N-terminal myristylation sites.  (NCBI Entrez Gene Database, 6725)

Link: http://www.ncbi.nlm.nih.gov/gene/6725
Set type: interacting protein
Association: protein-protein associations from low-throughput or high-throughput protein-protein interaction data
Measurement: association by data aggregation

Genes (14):
- IGHM (immunoglobulin heavy constant mu)
- IGKV4-1 (immunoglobulin kappa variable 4-1)
- NEDD4 (NEDD4 E3 ubiquitin protein ligase)
- IGKV1-5 (immunoglobulin kappa variable 1-5)
- DOK1 (docking protein 1)
- IGKC (immunoglobulin kappa constant)
- IGLC6 (immunoglobulin lambda constant 6)
- IGLC2 (immunoglobulin lambda constant 2)
- IGHD (immunoglobulin heavy constant delta)
- CD79B (CD79b molecule)
- NEDD4L (NEDD4 like E3 ubiquitin protein ligase)
- IGLC3 (immunoglobulin lambda constant 3 (Kern-Oz+ marker))
- IGLC1 (immunoglobulin lambda constant 1)
- CD79A (CD79a molecule)
